response to hydroxyurea
Homo sapiens, Harmonizome dataset GO Biological Process Annotations 2023

Any process that results in a change in state or activity of a cell or an organism (in terms of movement, secretion, enzyme production, gene expression, etc.) as a result of a hydroxyurea stimulus. (Gene Ontology, GO_0072710)

Link: http://amigo.geneontology.org/amigo/term/GO_0072710
Set type: biological process
Association: gene-biological process associations from curated gene annotations
Measurement: association by literature curation

Genes (10):
- ATRX (ATRX chromatin remodeler)
- BLM (BLM RecQ like helicase)
- DDI1 (DDI proteasomal shuttling factor 1)
- DDI2 (DDI proteasomal shuttling factor 2)
- DDX11 (DEAD/H-box helicase 11)
- KAT7 (lysine acetyltransferase 7)
- NSMCE3 (NSE3 component of SMC5/6 complex)
- RTF2 (replication termination factor 2)
- SPIDR (scaffold protein involved in DNA repair)
- TIMELESS (timeless circadian regulator)
